viral chromatin associated factors
Homo sapiens, Enrichr library Enrichr Users Contributed Lists 2020

Set type: gene lists contributed by users
Resource: https://maayanlab.cloud/Enrichr

Genes (830):
SLTM, PSMC6, PSMC5, TAF8, RPS21, EMSY, SP3, HDLBP, UBP1, RCC1, ZMYM2, U2AF2, RBM26, NFIA, CSNK1A1, ANXA2P2, PSMB1, TPX2, SMARCA2, USP24, RPL31, DPF2, PRPF3, EIF3C, HSPG2,
G3BP1, CDK7, TRRAP, YBX1, PABPC1, GTF3C2, EZH2, FAU, RPL36, MSH3, NCOR1, DNAJC13, ACTR6, NEDD8, SUDS3, TAF2, DHCR7, HNRNPD, RING1, POLR2H, POLR1A, PABPN1, MAP1A, TAF1L, EFTUD2,
ING2, SMC3, TRIM27, ARID1B, ZBTB40, AHCTF1, SRSF1, SRSF10, CDK11A, HCFC1, BUD31, LMNB2, PABPC3, MAGT1, SF3B1, DMAP1, ZBTB21, TAF5, MTA2, DDOST, DNMT1, ZNF207, MKI67, JUN, RFC1,
KLF4, USP10, RPA1, RECQL, INCENP, NFIL3, CTNNBL1, P4HB, ZC3H18, CCNH, RAD50, RPL37AP8, CENPV, MEN1, PRPF40A, LUZP1, ATF3, MED31, NUMA1, HSPA1B, KMT2A, SUZ12, PAXIP1, ACTL6A, NOP2,
RPL27A, KIF2A, SPTAN1, ADAR, EPC2, FIP1L1, ALYREF, RREB1, DDB1, RPS20, ZNF516, STAU1, ZBTB10, CUL4B, MED24, RPS14, ZHX2, AHNAK, INTS7, AEBP1, PSMD2, PUF60, SF3B6, PHF21A, GTF2F2,
SMARCC2, SUN1, HNRNPH3, RPS5, KTN1, SIN3B, SRP68, KMT2C, TFAM, PPIG, INTS9, PSMD12, NUFIP2, ASPH, INO80E, INTS1, PSMA3, SMCHD1, EIF2A, CDCA8, BRD1, MECP2, MNDA, MRTO4, AHDC1,
ARID4A, CCAR2, SRRM1, CEBPD, CPSF1, CAAP1, THOC6, SNRNP200, DDX24, SLC25A1, NRF1, HDAC2, KDM2A, HIRA, GTF3C3, SSRP1, POLR2B, EMD, KMT2B, RPL6, INTS4, LRRC59, BAZ1A, TFE3, PXDN,
EIF4G2, DERL1, MAP1B, PPP1CA, KDM6A, NOP58, PSMC1, MGA, ZC3H11A, OGT, RPS15A, ZBTB20, AQR, YEATS4, PHIP, RPS17, XPC, EIF5B, CREBBP, RPL4, PNKP, ANXA2, CHAF1B, ZEB1, GOLGB1,
XRCC5, STRAP, EIF2AK2, SSBP1, BOD1L1, CDC5L, FARSA, RPS26P11, SMC2, PYHIN1, FBXO28, RBBP7, FKBP3, BAZ1B, RFX1, RBBP5, ZNF384, NFIC, RPS16, ZC3HAV1, COLGALT1, EHMT1, RPL37A, SRRM2, PCGF1,
PA2G4, RPL23A, EIF3J, UHRF1, CABIN1, RPLP1, MAFF, RDX, MTHFD1, RBM10, RAN, MYBBP1A, RPRD2, IQGAP1, PHF10, YTHDF2, TOP1, SRPRB, LIN54, SPTBN1, PRKDC, CBX1, PDIA3, GTF3C5, DEK,
MYO1B, ZNF22, CBFB, SAP18, SF3A1, FAM120A, MSN, JUND, CAPRIN1, EEF2, SART1, NUCLEOLIN, ELAVL1, S100A16, CUX1, RPL5, CHD4, HMG20B, CLIP2, C1QBP, RAD21, EED, LMNA, RPL3, PDS5A,
TBL1XR1, SYMPK, PPP1CB, ARID2, CUL4A, USF1, PSPC1, RPA3, RMDN3, PSMA5, LSM14B, RPS24, EIF2S1, SPATS2L, CEBPB, TRAM1, DNAJA3, HSPA9, TEAD1, RTCB, MED1, TCOF1, RBPJ, MCRS1, SMARCA1,
EIF3D, THOC2, UPF1, SPCS3, PSMD3, YBX3, NXF1, DDX20, INTS2, CHAF1A, ORC5, SRSF9, RPS25, RPL17, MACF1, SMARCC1, ATXN2L, CTBP2, MAP7D1, PSMC2, CREB1, RPN1, RRP1, POLR2A, STAG1,
UCHL5, PPP2CA, THOC7, NPM1, GTF2H4, LIG3, SGPL1, SRSF2, TLK2, SEC61B, SIN3A, EIF2S2, CKAP2, ETF1, IMPDH2, SMARCA5, YTHDF3, MED23, RBMX, ARID4B, DYNLL1, ATF1, EEF1B2, AIFM1, NUP153,
ZMYM3, NACA, RPS4X, TP53, INTS12, APEX1, PSMB3, NOL4L, RPS2, HADHB, NAP1L4, ZBTB35, PSMC4, BBX, SMC1A, CDC16, RPS23, NFIX, ZNF644, EDIL3, MED13, SUB1, DDX39B, SLC25A3, RPL7A,
LRWD1, HNRNPA0, HNRNPUL2, YY1, TFCP2, RPL9, RANBP2, UBTF, EHMT2, ACIN1, EEF1G, PYCR1, HMGN1, ZC3H11B, MAP4, CTTN, CTBP1, STOML2, WIZ, RSF1, COPA, ERLIN1, PARP1, CPSF6, HSPA8,
BAZ2A, ACTR5, TRIP12, MTA3, EEF1D, RAI1, HSD17B4, ZFC3H1, ARID1A, KHDRBS1, DNTTIP1, MORF4L1, CHTOP, RUVBL2, CAPZB, ZNF512, ATP6V1D, LARP4, CPSF3, BRD4, HSPD1, EP400, MPHOSPH8, TAF4, CBX8,
NUP107, ZC3H15, MTF2, TPR, TP53BP1, TRIM24, CMAS, KPNA4, PNN, SRCAP, BRD2, RPN2, NDUFS1, PSIP1, BCOR, GLG1, DDX39A, CHD3, RCC2, SAMD1, RRBP1, RPL26, HCFC2, MTA1, KIF20A,
NR2C2, VRK1, ASH2L, NF1, L3MBTL2, RPL13, TECR, SF3B3, PCBP1, BRD3, SF3A3, MYO1C, RB1, LARP4B, RYBP, MBD3, GLUD2, PAF1, KDM5A, PSMD11, ATRX, PRPF19, SRSF3, SRP14, PURB,
INTS10, MTDH, COL4A1, CRNKL1, CXXC1, XRCC6, ZMYND8, WTAP, HNRNPAB, EZR, EXOSC2, CLOCK, PCNA, FUBP3, XRCC1, PSMD8, NCBP1, PPIB, TRMT6, INO80, JUNB, SRRT, DECR1, RPL21, RNF2,
EIF4G1, FOSL2, POGZ, SLC25A12, PSMB5, SMARCE1, SNX9, NIPBL, CALR, GLYR1, RPS26, RPL8, PPP2R1A, DDX46, SNRPD2, CACTIN, ZBTB2, RPL18A, TRA2A, MOGS, NOMO3, ZFHX3, TOP2A, INTS5, PRP4K,
TERF2IP, ATAD3A, SLC25A4, ZNF326, MAN2A1, POLDIP3, SMARCD1, SNRPD3, NDUFB4, RPL26L1, IKBIP, MDC1, KANSL1, ZNF592, SF3B2, FARSB, CCDC86, CTR9, DIDO1, ORC2, EIF2S3, CHAMP1, SLC25A5, RPL15, RFC2,
ISG15, ORC1, ZNF579, RPL11, COL12A1, CDC27, SUPT6H, LEO1, RPS12, EIF3A, SEC61A1, VPS72, G3BP2, INTS6, GLUD1, TOX4, TMPO, RALY, FLNA, KANSL3, TAF1, RBL2, SAFB2, ZNF148, PHF2,
SYNE2, SKP1, GTF2H1, ANAPC7, CPNE2, EIF2S3B, CIRBP, SS18, SEC61G, RPS13, PSMD1, COX5A, RIF1, RPL32, SCML2, NDUFS2, EIF3CL, PABPC4, DDX1, SRSF7, PPP1R10, RBM39, VAPA, ZEB2, SETD1A,
TJP1, SSR4, SNRPA, SNRPA1, GTF2I, MED12, TSLIG3A, ASF1A, RNPS1, CBX5, SMARCD3, RPL38, POLR2G, LSM2, NELFA, PSMD13, RPS19, HSPH1, IGF2BP3, LACTB, TAF6, NDUFA9, UBAP2L, COMMD3-BMI1, SMC4,
NUP37, RBBP4, KAT7, TOP2B, CDK11B, SNRNP70, RPL34, CSNK2B, ZBTB7A, RPL19, THRAP3, BCLAF1, MRGBP, ZBTB17, PSMD4, WBP11, ERCC3, GEMIN5, BMI1, HDAC1, ADNP, RPL30, PYCR2, PLRG1, CDYL,
TRIM25, RPS7, GTPBP1, SYNE3, MAFK, USP39, ATAD3B, NOP56, CHD2, HMGA1, SND1, RFC3, PRRX1, TMEM214, PHF14, EP300, PHF6, RPS8, GATAD2B, DHRS7B, HP1BP3, SMARCA4, POLR2E, MBD2, PBX1,
THOC1, INTS3, SNRNP40, SNRPC, IGF2BP1, ATF7, ATAD3C, MYOF, CEBPG, SRBD1, PSMA7, ZNF280C, HMGA2, BAP1, SNRPB, CETN2, LARP1, RBM15, MSH2, AFF4, MAFG, MED15, FBL, ZNF512B, SRP72,
FYTTD1, CSTF1, SPEN, TMEM201, RCOR3, LMO7, ARPC3, RPL23, POLR2L, BCL7C, RBM3, SUMO1, ASXL2, EIF4B, TCP1, ATP1A1, ACTR8, PURA, CASZ1, PSMB2, ATAD2, CENPB, KDM1A, LYAR, SARNP,
RPL7, DDX6, EXOC4, MED16, PBRM1, THAP4, NDUFA13, RPS11, PDS5B, RPS3, GTF2F1, KPNA3, SUPT5H, RFC4, HADHA, SMARCB1, STAG2, HNRNPR, NFAT5, SAFB, FOXK2, SEC11A, RPL35A, PRPF8, ZNF638,
IWS1, AIMP2, RPL27, TAF7, HMG20A, WDR5, SAP130, SMARCD2, RPS27A, CBX3, DTX3L, KMT2D, SMNDC1, L3MBTL3, TXLNA, EIF4A2, MFGE8, SERBP1, SMARCAL1, MAP1S, HMGN2, SLC25A11, CTCF, MSI2, MED27,
CKAP5, LIMA1, EIF3E, BRD7, LEMD2, CHD1, NDUFV2, AGRN, SRPK2, RPL24, GTF3C1, TRPS1, DNAJA1, PRDM2, RPL10A, UQCRFS1, DDX5, BPTF, SAMM50, NOMO2, ILF3, RSL1D1, GATAD2A, COIL, ABCF1,
SRSF5, CDC73, CNOT1, NOMO1, RFXAP, DHX30, ATF2, CSTF2, HSPA5, RRP9, TMCO1, OAS3, MED14, RCOR1, KPNA2, ZBTB11, CCDC47, CHERP, RPRD1B, TRIM28, PCGF6, DDX3Y, PML, PSMC3, SUPT16H,
RBBP6, IK, UQCRFS1P1, RUVBL1, CRTAP
